Organism: Mus musculus
Source: miEAA, GO Annotations indirect mature

microRNAs (1):
- mmu-miR-15a-5p

microRNA set: lymphocyte adhesion to endothelial cell of high endothelial venule (GO:0036339)
